Kappa myeloma antigen (KMA)
Therapeutic Target Database, clinical trial target

Class: Kappa myeloma antigen

Drugs by highest clinical status
Phase 2: MDX-1097
